Gene set: PMC7072412-cells-09-00368.nxml--UP In F-DHJ
Species: Homo sapiens
Database: Enrichr library Rummagene signatures
Study: PMC7072412
Set type: gene sets mined from supplementary tables of open-access papers
Resource: https://rummagene.com/

Labelled up (232):
ABLIM3, ABTB2, ACTC1, ADD2, AKAP7, AMPH, ANGPT1, ANGPTL2, ANLN, APBB1IP, APC, ARHGAP11A, ARHGAP19, ARHGAP22, ARHGDIB, AURKA, AURKB, BAIAP2, BIRC5, C1QTNF3, CAPN5, CCL5, CD44, CDH10, CDK5RAP2,
CEACAM1, CEACAM21, CEACAM5, CEACAM6, CEACAM7, CENPA, CENPE, CENPF, CENPH, CENPI, CENPK, CENPL, CENPM, CENPN, CENPO, CENPQ, CEP152, CEP55, CNTRL, COL10A1, COL13A1, COL8A2, CPAP, CPXM2, CRISPLD2,
CSRP2, CST6, CTHRC1, CTSK, CXCL12, CXCL14, DAPK2, DCLK2, DIXDC1, DKK1, DKK2, DLX2, DNM1, DOCK10, DOCK2, DOCK4, DPT, EFNB2, EFNB3, EMCN, EMILIN2, ENPP1, EPB41L3, FBLIM1, FBLN5,
FGF13, FGFR2, FGFR3, FHOD3, FKBP1A, FKBP1C, FMN1, FMN2, FNBP1L, FRAS1, FRMD3, FRMD5, GAL, GAS2L3, GCNT1, GPC4, GPR137C, GPR161, GPR68, GPR85, GPRC5B, GREM2, GRP, H2AX, H4C1,
H4C11, H4C12, H4C13, H4C14, H4C15, H4C16, H4C2, H4C3, H4C4, H4C5, H4C6, H4C8, H4C9, HAUS8, HBEGF, HIP1, HMCN1, HSPB7, IGF2BP3, IGFBP3, IGFBPL1, IL11RA, IL13RA2, IL17RD, IL27RA,
IL7R, ITGA11, ITGA2, KALRN, KANK4, KIF11, KIF14, KIF15, KIF18A, KIF18B, KIF20A, KIF20B, KIF22, KIF23, KIF2C, KIF4A, KIF4B, KIFC1, KNTC1, LAYN, LBR, LMNB1, LPXN, MCAM, MDC1,
MFAP2, MMP12, MMP3, MYLK, MYO10, MYO5A, NCAM1, NCAPD2, NCAPD3, NCAPG, NCAPG2, NCAPH, NEK2, NFASC, NOG, NOX4, NRG1, NTNG1, NUDT1, NUF2, NUSAP1, OAS2, OGN, OLFM1, OLFML2B,
OLFML3, OSBPL3, OSBPL6, PARVB, PCDH18, PDGFC, PLEK2, PODXL, PRC1, PSG1, PSG3, PSG4, PSG6, PSG7, PSG8, PSG9, PTGDS, PTGER2, PTK7, PTN, RAC2, RACGAP1, RHOU, RNF128, RSPO3,
SDC1, SDC3, SGCD, SGCG, SLC7A11, SLC8A1, SLIT2, SORBS1, SPAG5, SPON2, STMN1, STMN3, TGFA, TGFB1, TGFBR1, THBD, THBS1, THY1, TIPE1, TLN2, TMPO, TNC, TNS3, TPM1, TPX2,
TSPAN13, TSPAN18, TSPAN2, VIM, WFDC1, WIPF1, WNT5B
